Organism: Homo sapiens
Source: Enrichr library Descartes Cell Types and Tissue 2021
Set type: marker genes of a cell type
Resource: https://descartes.brotmanbaty.org/bbi/human-gene-expression-during-development/

Genes (193):
FSIP1, USF1, ZNF641, KCNQ5, CD96, ICAM3, TTC9, RORC, GALNT12, EOMES, RASGRP1, PARP15, KDM7A-DT, KLRG1, ZNF749, CD2, PROCA1, HS3ST3B1, IL27RA, KTI12, KIF21B, CFAP206, PLAC8, SLC25A20, ZBTB16,
LRRC9, CORO2A, LTB, ANKRD49, LRRIQ3, TESPA1, TKTL1, BIVM-ERCC5, DGUOK-AS1, ZFAND4, RPS14P3, ZNF674, SYS1-DBNDD2, RPL30P4, RIC3, ITK, ZPBP, GLS2, RMI2, LINC01013, RDH14, CARD11, KLRA1P, CHMP4A, RBKS,
CXCL8, IFNG-AS1, CFAP53, ZNF845, OXLD1, LEF1, PITRM1-AS1, CHRNB4, FAM169A, SPRING1, CARINH, SAMD3, KLRB1, SLA2, SLC15A1, ADGRF3, CD69, CRTAM, VAMP1, RHOH, TC2N, HBE1, NKG7, ARL4C, PYHIN1,
CD7, IL2RG, HDHD3, SYTL1, SVOPL, H2BC11, MEIOB, ANKRD31, DLGAP1-AS4, VIM-AS1, IKZF3, CBR3-AS1, CHAC2, TRAC, HPX, MCTP2, CD6, C12orf75, WDCP, LLGL2, ABCB1, HSH2D, TSNARE1, THEMIS, GRIK4,
INTS5, NPM3, RAB33A, IL2RB, SLFN12L, TRMO, SEPSECS, GNLY, GOLGA2P5, FGR, ENPP7P1, TOGARAM2, BICDL1, NANP, NPTX1, FBXO41, TXLNGY, ZNF600, RIPOR2, FBXO15, PZP2P, TOMM40L, LANCL3, KIF27, LINC00649,
VAV3-AS1, ANKRD53, ERMP1, GZMA, ZNF546, HSF2BP, ACAP1, PTPRCAP, RN7SL118P, IL7R, IKZF2, TRIM14, TNFRSF10A, MATK, SFI1, SH2D1A, ABCD2, KCNQ5-IT1, TCF7, TBC1D10C, RNU1-134P, SIDT1, MACC1, PITPNM1, SCML4,
CDHR1, TM7SF2, PIGA, NUP62CL, CD72, ENO1-IT1, OPRL1, MYB, ADGRG5, RNU6-594P, ENPP7P6, RUNX3, ANKRD20A18P, SKAP1, LRRC36, PCED1B-AS1, MAPK13, APOB, ZNF28, CD8A, C7orf25, LRRC57, GATA3, SORL1, ABCA12,
MC1R, MIR124-1HG, UCN, CD3E, Y RNA, SPDYA, IL18R1, ZFY, NCR1, TMIGD2, CD247, TSPOAP1, BCL11B, SNX20, PTPN22, SEPTIN1, CERKL, LINC00999

Gene set: Lymphoid cells in Muscle
